# General capillary cell, Capillary

Organism: Mus musculus
Source: CellMarker 2.0
Tissue: Capillary
Condition: normal

Marker genes (3):
- Aplnr (apelin receptor): experiment (PMID 33057196)
- Gpihbp1 (GPI-anchored HDL-binding protein 1): experiment (PMID 33057196)
- Lpl (lipoprotein lipase): experiment (PMID 33057196)

Papers: Capillary cell-type specialization in the alveolus. Nature 2020 (PMID 33057196)
